Cell type: Rheaume et al.Nat Commun.37, Retina
Species: Mus musculus
Database: CellMarker 2.0
Cell Ontology: CL:0000740
Papers: Single cell transcriptome profiling of retinal ganglion cells identifies cellular subtypes. Nature communications 2018 (PMID 30018341)
Tissue: Retina
Condition: normal

Marker genes (18):
- Col5a2 (collagen, type V, alpha 2): single-cell sequencing (PMID 30018341)
- Creb5 (cAMP responsive element binding protein 5): single-cell sequencing (PMID 30018341)
- Etnppl (ethanolamine phosphate phospholyase): single-cell sequencing (PMID 30018341)
- Frmpd3 (FERM and PDZ domain containing 3): single-cell sequencing (PMID 30018341)
- Gm11100 (predicted gene 11100): single-cell sequencing (PMID 30018341)
- Gpc3 (glypican 3): single-cell sequencing (PMID 30018341)
- Gpr6 (G protein-coupled receptor 6): single-cell sequencing (PMID 30018341)
- Hrk (harakiri, BCL2 interacting protein (contains only BH3 domain)): single-cell sequencing (PMID 30018341)
- Mdfic2 (MyoD family inhibitor domain containing 2): reported as Gm765; single-cell sequencing (PMID 30018341)
- Mst1r (macrophage stimulating 1 receptor (c-met-related tyrosine kinase)): single-cell sequencing (PMID 30018341)
- Onecut3 (one cut domain, family member 3): single-cell sequencing (PMID 30018341)
- Shisa6 (shisa family member 6): single-cell sequencing (PMID 30018341)
- Slc4a4 (solute carrier family 4 (anion exchanger), member 4): single-cell sequencing (PMID 30018341)
- Sntn (sentan, cilia apical structure protein): single-cell sequencing (PMID 30018341)
- Snx7 (sorting nexin 7): single-cell sequencing (PMID 30018341)
- Spata13 (spermatogenesis associated 13): single-cell sequencing (PMID 30018341)
- Stra6 (stimulated by retinoic acid gene 6): single-cell sequencing (PMID 30018341)
- Tagln2 (transgelin 2): single-cell sequencing (PMID 30018341)
